# cytoplasmic translation

Organism: Rattus norvegicus
Source: Gene Ontology annotations
Aspect: biological process
Evidence codes: IBA biological aspect of ancestor; IEA electronic annotation; ISO sequence orthology; ISS sequence or structural similarity

The chemical reactions and pathways resulting in the formation of a protein in the cytoplasm. This is a ribosome-mediated process in which the information in messenger RNA (mRNA) is used to specify the sequence of amino acids in the protein.

Genes annotated directly (6):
- LOC120097744 (60S ribosomal protein L37-like): involved in, IEA
- Rps21 (ribosomal protein S21): involved in, ISS; IBA
- Ckap5 (cytoskeleton associated protein 5): acts upstream of or within, ISO
- Rpl24 (ribosomal protein L24): involved in, ISS; IBA; IEA; ISO
- Rpl37l4 (ribosomal protein L37 like 4): involved in, IEA
- Rpl37l2 (ribosomal protein L37 like 2): involved in, IEA

Genes annotated directly: involved in, IBA (49):
- AABR07026048.1
- AABR07058937.1
- LOC100359505 (40S ribosomal protein S21-like)
- LOC100910714 (60S ribosomal protein L36a-like)
- LOC103690796 (60S ribosomal protein L9-like)
- LOC120093247 (60S ribosomal protein L29-like)
- LOC120095889 (60S ribosomal protein L29-like)
- LOC120096991 (60S ribosomal protein L31-like)
- LOC120098629 (60S ribosomal protein L29-like)
- LOC120100542 (60S ribosomal protein L17-like)
- LOC120100647 (60S ribosomal protein L17-like)
- LOC134484088 (large ribosomal subunit protein eL29-like)
- LOC134486536 (large ribosomal subunit protein uL22-like)
- LOC134486984 (large ribosomal subunit protein eL33-like)
- Rpl15l1 (ribosomal protein L15 like 1)
- Rpl15l3 (ribosomal protein L15 like 3)
- Rpl17-ps11 (ribosomal protein L17, pseudogene 11)
- Rpl17l3 (ribosomal protein L17 like 3)
- Rpl17l5 (ribosomal protein L17 like 5)
- Rpl18al1 (ribosomal protein L18A like 1)
- Rpl22 (ribosomal protein L22)
- Rpl22l2 (ribosomal protein L22-like 2)
- Rpl22l3 (ribosomal protein L22 like 3)
- Rpl24l1 (ribosomal protein L24 like 1)
- Rpl35al5 (ribosomal protein L35A like 5)
- Rpl35al6 (ribosomal protein L35A like 6)
- Rpl35al7 (ribosomal protein L35A like 7)
- Rpl35al8 (ribosomal protein L35A like 8)
- Rpl36l2 (ribosomal protein L36 like 2)
- Rpl38l1 (ribosomal protein L38 like 1)
- Rpl38l3 (ribosomal protein L38 like 3)
- Rpl38l4 (ribosomal protein L38 like 4)
- Rpl38l5 (ribosomal protein L38 like 5)
- Rpl39l2 (ribosomal protein L39 like 2)
- Rpl39l3 (ribosomal protein L39 like 3)
- Rpl8l1 (ribosomal protein L8 like 1)
- Rplp0l1 (ribosomal protein lateral stalk subunit P0 like 1)
- Rps24-ps17 (ribosomal protein S24, pseudogene 17)
- Rps24l3 (ribosomal protein S24 like 3)
- Rps24l7 (ribosomal protein S24 like 7)
- Rps29-ps19 (ribosomal protein S29, pseudogene 19)
- Rps29-ps20 (ribosomal protein S29, pseudogene 20)
- Rps29-ps21 (ribosomal protein S29, pseudogene 21)
- Rps8 (ribosomal protein S8)
- Rps8-ps17 (ribosomal protein S8, pseudogene 17)
- Rps8l1 (ribosomal protein S8 like 1)
- Rpsa (ribosomal protein SA)
- Zc3h15 (zinc finger CCCH-type containing 15)
- Zc3h15l1 (zinc finger CCCH-type containing 15 like 1)

Genes annotated directly: involved in, ISO (60):
Rpl21l6, LOC134484062, Rpl37l1, LOC134486414, Rpl23al6, Rpl5, Rps9, Rpl21l1, Rpl23a, Rpl13, Rpl7, LOC134485939, LOC120103572, LOC134480302, LOC134480185, Rpl28, Rpl14, LOC134480579, Rps9l1, Rpl34, LOC134484054, Rpl41, LOC134486654, Rpl4, LOC134480843,
Rpl27al5, Rpl28l4, Rpl23al9, Rpl11, Rpl21, LOC134480273, Rpl37a, LOC134485599, LOC108351703, Rpl23al1, Rpl3, LOC102550668, Rps14, LOC134485591, Rpl13a, LOC108350082, Rpl37, LOC102555453, Rpl10l, Rpl7a, Rpl21l2, LOC134484045, LOC120097492, Rpl35, Rpl27a,
Rpl23al7, LOC120095270, Rpl12, Rpl36l6, Rplp2, Rpl19, Rpl27al3, LOC120099964, Rpl28l2, Rpl21l3

Genes annotated directly: involved in, IBA; ISO (27):
LOC100360522, LOC100910017, LOC102550734, LOC120093557, Rpl17, Rpl18a, Rpl26, Rpl29, Rpl31l12, Rpl31l15, Rpl31l2, Rpl31l7, Rpl31l9, Rpl35a, Rpl36, Rpl36a, Rpl36al1, Rpl36l3, Rpl36l5, Rpl36l7, Rpl38, Rpl39, Rpl8, Rpl9, Rplp1,
Rplp1l1, Rps24

Genes annotated directly: involved in, IEA; ISO (7):
- Ftsj1 (FtsJ RNA 2'-O-methyltransferase 1)
- Gtpbp1 (GTP binding protein 1)
- Rpl10a (ribosomal protein L10A)
- Rpl23 (ribosomal protein L23)
- Rpl27 (ribosomal protein L27)
- Rpl32 (ribosomal protein L32)
- Uba52 (ubiquitin A-52 residue ribosomal protein fusion product 1)

Genes annotated directly: involved in, IBA; IEA; ISO (4):
- Rpl15 (ribosomal protein L15)
- Rpl31 (ribosomal protein L31)
- Rpl39l1 (ribosomal protein L39 like 1)
- Rplp0 (ribosomal protein lateral stalk subunit P0)

Genes annotated directly: involved in, ISS; IBA; ISO (4):
- Sars1 (seryl-tRNA synthetase 1)
- Rps29 (ribosomal protein S29)
- Rpl18 (ribosomal protein L18)
- Rpl6 (ribosomal protein L6)

Genes annotated directly: involved in, ISS; ISO (5):
Rpl10, Rps23, Rps26, Rps28, Rps6

Further genes annotated to more specific terms (76):
AABR07064719.2 Rplp2l3 Klhdc10 Ddrgk1 Abce1 Rplp2l2 Mif4gd Rps2 Eif2s3 Mcts1 Eif2b2 Eif3d Eif2s3y Eif2b4 Skic3 Dcdc2b Eif5 Ufl1 Eif3j Eif3h Ascc2 Tcf25 Eif3k Eif4a1 Eif2s2
Rack1 Eif2d Trip4 Rbm4 Gigyf2 Hbs1l Skic2 Eif3a Mtif2 Mtrfr Gcn1 Eif3c Cdk5rap3 Eif2b3 Eif3g Etf1 Mtres1 Eif4ebp1 Saysd1 Eif3e Trnt1 Eif3b Ltn1 Eif3l Ascc3
Rchy1 Eif3m Eif3f Eif3i Denr Gtpbp2 Slbp Zfp598 Ankzf1 Eif4e2 Ufsp2 Mrpl58 Skic8 Elac1 Eif2b1 Nemf ENSRNOG00000066539 Rnf14 Eif2b5 Ptrh1 Rnf25 Pelo Dhx29 Eif3el1 Eif4a2
Usp10

Identifier: GO:0002181
Parent terms: is a translation
Child terms with annotated genes: cytoplasmic translational elongation (40); cytoplasmic translational initiation (36); cytoplasmic translational termination (1)
